# UDP Phosphatase Activity (GO:0045134)

Organism: Homo sapiens
Source: Enrichr library GO Molecular Function 2026
Set type: genes annotated to a Gene Ontology molecular function
Resource: http://www.geneontology.org/

Genes (9):
CANT1, ENTPD1, ENTPD2, ENTPD3, ENTPD4, ENTPD5, ENTPD6, ENTPD7, ENTPD8
